# multiple acyl-CoA dehydrogenase deficiency

Organism: Mus musculus
Source: Alliance of Genome Resources disease annotations
Evidence codes: IEA electronic annotation

An inherited metabolic disorder characterized by the body's inability to break down proteins and fats to produce energy. It is a disorder of fatty acid, amino acid, and choline metabolism and has an autosomal recessive inheritance pattern. It has material basis in mutations in the ETFA, ETFB and ETFDH genes. It presents three clinical phenotypes: a neonatal-onset form with congenital anomalies (type I), a neonatal-onset form without congenital anomalies (type II), and a late-onset form (type III). The neonatal-onset forms are usually fatal.

Associated genes (4):
- Etfa (electron transferring flavoprotein, alpha polypeptide): implicated via orthology, IEA based on ETFA (Hsa), etfa (Dre)
- Etfdh (electron transferring flavoprotein, dehydrogenase): implicated via orthology, IEA based on ETFDH (Hsa), Etf-QO (Dme), etfdh (Dre)
- Etfb (electron transferring flavoprotein, beta polypeptide): implicated via orthology, IEA based on ETFB (Hsa)
- Slc25a32 (solute carrier family 25, member 32): implicated via orthology, IEA based on FLX1 (Sce)

Identifier: DOID:0060358
Synonyms: Electron Transfer Flavoprotein Deficiency; electron transfer flavoprotein ubiquinone oxidoreductase deficiency; ETHYLMALONIC-ADIPICACIDURIA; Ethylmalonic Adipic Aciduria; Ethylmalonic-Adipic Acidurias; MADD
Parent terms: is a mitochondrial metabolism disease; is a amino acid metabolic disorder
